Organism: Homo sapiens
Source: Enrichr library BioPlanet 2019
Set type: genes taking part in a curated pathway
Resource: https://tripod.nih.gov/bioplanet/

Genes (9):
- DEFA4 (defensin alpha 4)
- PRSS3 (serine protease 3)
- ART1 (ADP-ribosyltransferase 1)
- PRSS2 (serine protease 2)
- DEFA5 (defensin alpha 5)
- CD4 (CD4 molecule)
- DEFA3 (defensin alpha 3)
- DEFA6 (defensin alpha 6)
- DEFA1 (defensin alpha 1)

Set: Alpha defensins
